Organism: Homo sapiens
Source: Harmonizome dataset GO Biological Process Annotations 2015
Set type: biological process

Genes (58):
AGRN, CHST12, HEXB, GPC1, GPC3, MAMDC2, CHST15, HSPG2, EGFLAM, BCAN, XYLT1, SLC35D1, GPC2, BPNT2, CSPG5, ARSB, CHST3, CHST7, DSEL, UST, CHSY3, CHST11, GXYLT1, HYAL1, CSPG4,
B3GAT2, GPC6, NCAN, SDC3, B3GALT6, SPOCK2, HYAL4, BGN, IDUA, B3GAT3, SDC1, SDC4, VCAN, SDC2, HEXA, DCN, SPOCK3, B4GALT7, CHST14, CHSY1, CHST13, CHPF, GPC4, DSE, GPC5,
IDS, NDNF, CSGALNACT1, CHST9, XYLT2, CSGALNACT2, B3GAT1, CHPF2

Set: chondroitin sulfate metabolic process
The chemical reactions and pathways involving chondroitin sulfate, any member of a group of 10-60 kDa glycosaminoglycans, widely distributed in cartilage and other mammalian connective tissues, the repeat units of which consist of beta-(1,4)-linked D-glucuronyl beta-(1,3)-N-acetyl-D-galactosamine sulfate. They usually occur linked to a protein to form proteoglycans. Two subgroups exist, one in which the sulfate is on the 4-position (chondroitin sulfate A) and the second in which it is in the 6-position (chondroitin sulfate C). They often are polydisperse and often differ in the degree of sulfation from tissue to tissue. The chains of repeating disaccharide are covalently linked to the side chains of serine residues in the polypeptide backbone of a protein by a glycosidic attachment through the trisaccharide unit galactosyl-galactosyl-xylosyl. Chondroitin sulfate B is more usually known as dermatan sulfate. (Gene Ontology, GO_0030204)
Link: http://amigo.geneontology.org/amigo/term/GO:0030204
